Organism: Danio rerio
Source: FishEnrichr library GO Biological Process GeneRIF Predicted zscore
Set type: genes predicted for the term from their co-expression with genes already linked to it

Genes (88):
amfra, med24, cdc25b, ddx39ab, e2f7, snai1a, lmo7b, smarcc1a, sall4, cdk9, snu13b, dkc1, sox3, sae1, ccnd1, pip5k1aa, gspt1l, mdm2, asb11, aspm, heatr1, sox19a, tmem67, smad4a, ttk,
aurka, ddx27, rb1, aggf1, plxnb2b, nusap1, rac1a, plrg1, gon4lb, prmt6, esco2, ncln, mcc, vangl2, gfi1ab, smarca4a, foxi1, ezh2, cdt1, ninl, prpf8, pi4k2b, spns1, prex1, ctnna1,
ncoa2, foxh1, elavl1a, dcaf7, ctcf, chd8, ssrp1a, hcfc1a, dtl, fbl, foxo3a, dvl2, pcna, nucleolin, nipblb, gdf3, chd7, ncaph, sptan1, sox11b, etv4, hdac1, pou5f3, nolc1, tor1,
ror2, carm1, uhrf1, irag2, ncapd2, bptf, mgaa, ccne1, rad21a, axin1, anln, tbx16, adar

Gene set: regulation of TORC1 signaling (GO:1903432)
